glycan structures degradation
Homo sapiens, Harmonizome dataset KEGG Pathways

Set type: pathway
Association: protein-pathway associations from curated pathways
Measurement: association by literature curation

Genes (29):
FUCA2, MAN2B2, SPAM1, FUCA1, MAN2B1, MAN2C1, NEU4, NEU1, NAGLU, IDUA, AGA, HGSNAT, HPSE2, GBA1, GUSB, GNS, LCT, HEXA, HEXB, MANBA, HPSE, NEU3, HYAL1, ARSB, GALNS,
IDS, HYAL2, NEU2, GLB1
